hsa-miR-129-5p
Homo sapiens, Harmonizome dataset TargetScan Predicted Conserved microRNA Targets

Link: http://www.targetscan.org/cgi-bin/targetscan/vert_70/targetscan.cgi?mirg=hsa-miR-129-5p
Set type: microRNA
Association: target gene-microRNA associations predicted using conserved miRNA seed sequences
Measurement: association by computational motif search

Genes (542):
KLHL32, DUSP10, CLDN22, SUN2, ETS1, ZBTB10, PRRG2, BKGD, IGIP, MLLT6, CBX6, NPEPPS, PKNOX1, NRN1, MATR3, CACNA1B, CMIP, FNDC5, SIAH1, PHIP, ZBTB20, DSE, CALM1, TMEM201, AHDC1,
ZBTB5, PBX3, UTS2B, CHD7, ZMAT2, CDKN1C, DNAJC13, SNX9, GFRA2, EIF4G3, GABBR2, ZFY, YWHAB, VAMP1, EP300, TIPARP, RBMS1, PMEPA1, RPS6KB1, LMNA, ACTN1, DLC1, CIB2, CBX4, TENT4B,
USP47, TRIO, ELAVL4, BEND7, CBX7, NCOA1, AUTS2, C6orf47, KPNA6, DNAJA3, UBR1, MAP3K13, AGO3, GALNT12, NIPBL, NRG2, GALNT1, KCTD1, DNAJB5, ATP8B2, ELK4, MIMS2, INHBB, GLCCI1, FHIP2A,
CACNG2, GPR135, TNPO1, TAOK3, RRAGC, PHAX, WDR5B, LSM12, PDPK1, KLF13, ATP9A, ZNF281, APC, CALCR, UNK, TMX3, ING3, RERE, SLC25A25, CDC42EP3, HMGB1, ZFP36L1, SLBP, SEC14L1, ISL1,
SP4, SGCD, PCYOX1, DMRTA2, EI24, NFIB, FAXC, CACNB4, ARHGEF10L, ZNF395, MYCBP2, ARL5A, CELF1, SP3, CACYBP, POU2F2, PGR, ALPL, ZNF410, CMKLR1, GSPT2, ANK3, FMR1, KAT6B, KLHL15,
GID4, SBK1, PAK5, RYR2, BMPR2, NR3C2, HOXC10, NRXN2, NR2C2, XPR1, SMARCC1, MAPRE1, PLEKHA8, ZBTB33, DOCK3, AKAP19, CTBP2, KIF26A, SCUBE2, HOXC13, U2SURP, TGIF2, ZNF106, GORAB, USP15,
TFB1M, OTX1, ZNF706, NR4A2, SGMS1, ATRN, TMEM250, TP53INP1, ADCY5, SLC17A6, ATG7, ESRRG, ALG6, DORIP1, STYX, NFIX, PDS5A, CHMP2B, CADM1, SNAPC3, BEAN1, PTMA, MED26, SOX4, BCLAF3,
GLIS3, JPH3, DLX2, VCP, THSD4, GNA12, HNRNPA3, HOOK3, OXR1, RBFOX3, GLYR1, KMT2C, RIMS2, BPTF, MAN1A1, RUNX1T1, AMD1, NDRG3, DTL, PTER, ZNF618, WDFY3, ASH1L, TAOK1, SHISA9,
CNEP1R1, HNRNPA1, MED14, TSPYL4, MYT1L, SHC3, ZNF704, LIMS1, RAD54B, NUDT10, CCDC140, KLHL28, IQSEC1, RUNX1, SNX27, SH3KBP1, OLIG2, TRMT9B, GPRIN3, CLTC, ZBTB46, IQCE, TTC28, ARRDC3, CTNNA2,
NUP43, RPGRIP1L, TCF20, HOMER1, NUP50, USP51, SCN8A, MEIS1, NALF2, XPO7, E2F7, PAX6, PLEKHA2, NEUROD2, TSHZ1, AMOTL2, ARNT, TRA2B, RAB3B, JPH4, UNC13A, LTBP2, SEC61A1, OTUD7B, SSTR2,
XKR4, CSTF2T, ITSN1, HOXB9, GRM5, UBE2R2, CELF2, EPHA8, PDZD7, IFFO2, ADO, SMC1A, MCUR1, FAM135B, ZNF608, CACNA1C, TOE1, ETV1, SORL1, ETV5, LARP1, RBMS2, GSE1, FGFBP3, EPHB1,
CAB39, CELF4, LRRC4C, ADGRL3, PLXNA4, ZDHHC23, MAK, PLEKHO1, TOMM40, ARHGEF9, RBFOX2, ARK2C, GRHL3, MTF1, CNTLN, JADE1, FKBP2, NTM, ETV6, KDSR, COL1A1, UBA6, GRIA4, EME1, POU2F1,
VGLL3, BECN1, PABPC1, NOX1, RHOBTB2, MEF2A, RPIA, ZFP91, DSC3, ZMYM3, XKR6, RGS19, ACTN4, PITPNB, YAF2, HS6ST1, CDH2, LINC03040, CCDC88A, GNAZ, STN1, USP13, NSFL1C, ESRP2, SYT7,
ZNRF1, PAPOLB, PCDH17, CACNA1A, WWC1, CSMD1, CSMD2, TNRC6B, PLA2G12A, TXNDC5, GLG1, HARS1, CNTNAP2, HDGF, CCDC6, MTCH2, AFF3, FIGN, CNBP, SETBP1, CLLU1, SMCHD1, ZNF385A, MGLL, HIPK1,
RBMS3, ATP10A, PTPN11, NUFIP2, MBOAT2, PCBP2, PLCG1, TMEM121B, KCTD20, MXD4, NFASC, RPH3A, NFIA, STAT5B, GNB4, TSHZ2, ATP2A3, NEURL1B, DMD, NPTX1, PAPOLG, L1CAM, FBXW7, CKAP4, MRPL35,
STK40, BAHCC1, WNT5A, SCML4, TMBIM6, ZNF646, ZC3H18, TOB2, SEMA6A, PTP4A1, ATP2B4, PDIK1L, SP8, HDAC2, TMEM97, BANP, RCOR1, CUX1, UBE2O, KCNJ12, SSH2, ASB8, BAZ2A, CASZ1, ZC3H11A,
RNLS, JDP2, ZFHX2, TNRC6C, MFAP3L, MRTFB, PDE4A, INTS6, OVOL1, MINAR1, CACNA2D2, DAB2IP, PTBP3, ZBTB18, PRPF40A, FUT8, ELAVL3, FOXP4, MYRIP, TBL1X, GRM4, FOXN3, ZNF280C, USF3, FRMPD4,
NACC2, ZMIZ1, WDFY1, FNIP1, PHF21A, NECAB1, ARHGAP26, CDK5R1, ZFHX4, UBASH3B, TMEM26, CELSR1, RICTOR, PHF20, KCNH8, UNC5B, PBX1, SKI, KDM2A, CTDSPL2, DENND1B, MTMR3, PITPNA, MEF2D, MED12L,
PURA, GLUL, RNF38, MAPK1, ADGRL1, INO80D, IGF2BP1, ZFX, HIC2, DCX, RRAGD, OLA1, VPS36, DCAF5, PAX2, ADRA2B, FAM222B, SLC7A1, MOSPD1, SESTD1, ZMAT4, IRS2, ICAM1, IGSF3, IER5L,
MEX3A, DDX3X, NCS1, PTCH1, TOX, LDB3, EBF1, NDC1, ACVR1C, RSBN1, ANTXR2, PELI2, OTULINL, DLGAP2, MAST4, MAFG, MAML3, CAMTA1, AMMECR1L, REEP1, RTKN2, FRS2, ATXN7L1, STEAP2, BCL11B,
PHF21B, TCF4, GSK3B, USP46, ZBTB34, IPO7, CACNB1, DNAJC27, FNDC3B, ESR1, ZBTB7A, CREBZF, CAMK2D, SOX11, CTNND1, MBNL1, THRB, FOXP2, PSD3, RORA, WASF2, ATG14, TRPS1, SOX12, ERC1,
ZNF516, GATAD2A, ENAH, PRRC2B, CALN1, VANGL1, LPP, A1CF, KCMF1, YIPF6, BTBD9, TENM4, SSH1, AMMECR1, ZMAT3, UNC80, SF3B3
